Disease: peroxisome biogenesis disorder 8A
Species: Rattus norvegicus
Database: Alliance of Genome Resources disease annotations
Description: A Zellweger syndrome that has material basis in homozygous mutation in the PEX16 gene on chromosome 11p11.
Identifier: DOID:0080483
Synonyms: PBD8A; peroxisome biogenesis disorder 8A (Zellweger)
Parent terms: is a peroxisomal biogenesis disorder; is a Zellweger syndrome
Evidence codes: IEA electronic annotation

Associated genes (1):
- Pex16 (peroxisomal biogenesis factor 16): implicated via orthology, IEA based on PEX16 (Hsa), Pex16 (Dme)
